ELL2 (elongation factor for RNA polymerase II 2) (part 3 of 4)
Homo sapiens, TFLink, small- and large-scale evidence

Targets, continued:
PDSS1, PLCL1, PWWP3A, RERG, PLEKHG3, UBAP1, LOC441493, CDK2, KDELR3, ARPIN, SENP3-EIF4A1, ZNF248, LARS2, PANK2, UBA2, CHMP4A, TRUB2, ZSCAN21, EXD2, COPS9, PHF14, HNRNPLL, TMOD1, HSF4, DTWD2,
EHBP1, BTF3L4, CCDC82, MTRF1L, CNEP1R1, AVP, CFAP69, AHCYL2, RBMXL1, PRDM10, TBC1D16, PHF6, PAK2, MYOF, MRPS11, CIAPIN1, CARD19, HYCC1, GPHN, NAA20, SDF4, IARS1, SEC16A, NAPRT, PMEPA1,
PIK3R3, PBLD, RCHY1, PEX1, TP53I11, KLC3, CFAP119, ORAI1, MFSD12, SGSM2, SGTA, CBLB, EDA, OGDH, BUB1B, VPS33A, FXR2, TXNRD3, YWHAB, APMAP, C1D, PPP1R9B, PROSER1, EMP1, EIF5A2,
GPR137, SMYD4, ARL6IP5, ZNF207, DUSP7, NR3C1, CHM, TAF6, PTPRN, DBR1, CAPN10, PTPN12, GUK1, CCDC86, CILK1, FLT3, CPEB3, PTP4A2, ZNF713, LZTR1, PM20D2, ANKRD31, CLN3, GALNT4, UTRN,
UNG, DPP9, CDC42EP4, IRF2, C11orf96, LITAFD, RAD21, PKP4, GFPT2, ATP6V1D, CGB7, CHCHD1, TIGAR, MROH1, APP, TOE1, DGKA, FIG4, FBXO30, ANAPC7, FAM222B, USF1, CDKL5, MFAP1, SLC7A7,
IPPK, ZFP36L2, PARD3B, RBBP4, VAMP4, HK2, TUT1, SOS2, ATG9B, RAB23, PRAME, NREP, UNC5A, PSME3, USP34, BCL6, CS, SIN3B, TGIF2-RAB5IF, COIL, MAML1, MROH2B, PAFAH2, EPC1, INVS,
MTAP, EYA2, EMC4, ATP6AP1, ATXN1, ATOSA, NOL7, PDHB, PTCD1, PGAP2, NSMAF, SBK3, GOLM1, PLEKHO2, ARMC6, CHST1, TPCN1, S100A13, SPCS2, C11orf24, BOD1, ELMOD3, SEC16B, TAF9, NUP54,
ZNF793, MACO1, PPP1R2, DNAJC11, METTL4, AHSA1, SCNM1, SLC43A2, MAOA, SSR1, SLC7A4, RPS8, FAM91A1, BTG1, IDUA, STX16, SUB1, TBC1D15, PSMC1, PLAA, WDR19, C10orf143, BRIX1, GNB1L, CHMP4C,
NLRC5, YIPF7, ZNF865, CTSB, ZNF787, TONSL, DGKD, PUDP, WIPF2, ZDHHC24, CNOT6L, JKAMP, COX18, DAD1, LRRC56, ZNF117, KDM3B, KIFAP3, SNX24, CKS1B, ZNF221, RPS4X, TMEM182, DDN, SLC35B1,
TGFBR3, ZNF514, TRAPPC11, HSPB1, HSPG2, MYO10, SLAIN2, CDKN3, DNASE1L3, STAMBP, TRMT61A, RPL27, CCRL2, NSMCE3, COPE, TUBB2B, HDAC10, PDIA5, NAAA, ZSCAN18, SEC14L4, ZHX1-C8orf76, MID2, BCAS3, SCFD1,
MPRIP, HGH1, IDH1, RPL39L, DNAI7, CYP2E1, CSPG4, METTL26, RPL37, PPP1CB, TMEM63A, RAMP1, USP1, TAOK2, MRPL42, PROSER2, RAB5IF, LYSMD4, GAS2L3, KRTCAP3, LRMDA, ATP6V0D1, ZNF530, GAL3ST2, TIMM10,
CHSY3, RALGAPA1, PLPP6, CLCF1, FAM174C, TSG101, GTPBP1, PRDM8, ATG7, WAC, WDR27, HRCT1, ATE1, NUDT2, INTS4, RPL37A, GRIFIN, SPAG7, CCDC124, GLT8D1, PAQR5, UQCRC2, IFT172, IBA57, CLIP1,
SAXO6, SAT2, TENT4A, C1GALT1, MTFMT, LRRC45, SCRT1, ADI1, UTP18, LATS1, CIMIP2C, SUPT20H, SMC6, MRPL38, IQCK, OSR2, ATP5F1A, NBDY, TESMIN, BDP1, ZNF592, STIM1, ALDH6A1, WDR43, TMEM18,
CDK16, ATP6V1B2, SLC27A4, CAMK1, PDLIM5, HNRNPK, TBC1D20, BAZ1A, SMOC1, MARCHF3, NGEF, SOCS2, ITGB4, ZNF81, ZNF543, MPP3, LMAN2, HECTD2, CEP43, INPPL1, CRYGN, ZFTA, APOBEC1, ADAT3, IPO9,
DYSF, ARHGEF16, TSPYL1, DNAJC21, YWHAZ, NTAQ1, C9orf72, ABCC9, PODNL1, ZNF567, OTOG, TUBB3, L3MBTL3, SPATA20, SERPIND1, H2AZ2, C5AR2, FICD, CHIC1, MAPKBP1, PDCD4, PUS1, ZNF417, BATF2, IFNAR1,
AGXT, POC1B, HIPK3, GLP2R, CTU2, CHD7, SOX8, TMEM131, BLOC1S3, RNF168, FAM89A, WSCD1, ERGIC3, NAB1, CXADR, HNRNPC, PPM1F, RBM12, GNE, ACVR1, PENK, BPNT2, DCAF13, OSBP, ZNF433,
CDK17, NEUROG2, WDFY1, SLC30A6, ADAMTS7, LSM3, USP46, MSRB1, NFATC2, DDX52, GORASP1, EXOSC10, CNTLN, PUS10, UTP23, UNC119B, PRIM1, TMEM160, ATP5F1D, SLC1A1, EXOSC4, CFAP418, C14orf93, FBXW8, CGGBP1,
ZMYND8, PSMA2, EML6, CHP1, MCPH1, SMG7, TTC21A, IFT88, PPIF, SRRM2, COL18A1, RBM48, TOR1AIP2, JOSD1, WNT6, LUZP1, PYROXD1, CARD8, PANK3, MIDN, MRPL46, CHD2, MEF2D, ISG20L2, SLCO4A1,
GGN, ZC3H12A, RASA1, ACTR3B, SRRM1, FLNA, RRM1, NFE2L1, RP2, ATG5, CHID1, TLR3, EPM2A, S100A11, ABHD12, NHSL3, SIK3, MCCC1, SPATA12, RRS1, RPL36A-HNRNPH2, ATRX, PAIP2B, HSF2, ZNF556,
SPSB3, KLRD1, ATAD3B, C1QL4, ZNF510, BLOC1S5, TMEM243, SLC38A7, CTIF, KDM7A, TIPRL, ACBD5, ZDHHC2, IQGAP3, TCF7L1, ME1, ATP6V0C, DCAF1, COX5A, HCN2, CMTM4, SRXN1, SLC1A5, SNX17, FAM171A1,
PRPF40A, ZNF326, UTS2B, MRPS12, MLKL, CORO7, CASKIN2, NEK9, MND1, FRZB, CLCNKA, ERBB3, DHRS4, DNAH11, UCK1, MICOS10-NBL1, ARL4A, COX8C, STARD10, CDC42, FDX2, ENHO, FBXO47, PEBP1, CDC6,
NR1H3, NGDN, CAPN14, CUL7, HAUS1, PGAP4, TCF4, MAFG, POP1, ARHGAP24, PNCK, ARHGEF3, LPIN1, ZBTB17, ITGAL, TAF4, SERINC3, PALLD, GLA, PRMT2, CNOT8, NFKB2, LIPA, SAMD15, PLOD2,
WAS, ADAP1, SLC36A1, AIFM3, BCAR3, ING2, ADRA1A, RNF217, GATAD2B, HPS5, METRNL, DYNLRB1, MAPK8, TRIM11, TMEM186, LYPLA2, DHRSX, PDE12, CBX4, RNF139, IL4R, FANCD2, PRKCQ, FBXL17, RBMS3,
CRIPT, BABAM2, GPN2, REX1BD, ARPC4, TENM4, RASA2, CEP78, PLXNA3, GTSF1L, TXLNA, MED12, PPA2, STK11, ZNF710, ZNF10, LHFPL5, SYT3, TANK, TSEN54, RSRC2, RRP15, PIGV, AKAP13, H2AC6,
SMIM8, PLAT, ZFX, SLC9A1, TEX14, LPCAT4, ACAD11, RUFY1, MIA3, SNAP91, DKK3, C16orf95, GIT1, PHF24, NUDT5, MAPK1, ZC3H12C, C20orf141, SLC25A28, CLK4, CNNM1, TLCD4-RWDD3, SHC1, CYP3A5, HSPA9,
NQO2, PBX3, MAP3K3, FRMD8, RIC8B, GSDME, ANKRA2, MRPL34, RPL10A, CTNNA2, C12orf56, RAB12, PANX1, MCM5, NUDT8, PAPSS1, JUNB, LSR, FOXRED2, GET3, ANKRD40, CMTR2, ARHGEF4, ATP6V0B, MTARC1,
IRS1, PABIR1, CENPP, PRPH, PCBD1, SLMAP, CD83, PC, BET1L, S100A2, TRIM3, LINC03040, STPG2, SMU1, KTN1, FOXN4, RAD54L, RHOV, ZNF576, SDK2, TRIM38, PLD6, SFXN5, GPX1, RNF166,
SLC16A1, SNRNP200, CAB39L, INO80D, L3HYPDH, TENT5B, PARP4, ARHGAP42, TMEM38A, C9orf78, MIIP, SCAND1, ZNF155, ABCB8, PDS5B, ESPL1, GLIS2, LASP1, DDX28, XRRA1, CENATAC, COPB2, AMIGO2, DNAJC24, RPL11,
SNRPC, ARMC1, EIF2AK1, CCDC167, TMEM115, PNPLA8, CDK14, STRIP2, VCP, FBH1, TRAV8-6, MRAS, CHST15, PURA, ERI2, XRN2, TMED8, DHX30, TBC1D8B, ABLIM2, CYP4X1, USP9X, DNAJC18, RNF25, MEST,
SLC35F2, ZFYVE28, COA7, TP53INP2, CCN5, CHRAC1, HOXD3, DAP3, BRD9, TRIM7, MAD2L1, SFT2D2, UPF2, TMEM120B, TRIP12, AK3, NDUFA1, PFKM, C1GALT1C1, MLH3, RNF10, PTPRU, MYB, ADCYAP1R1, ENDOD1,
ZNF335, FASN, IBTK, MELK, PCYT2, BRSK1, MROH8, UBL3, VCL, EID2B, POLR2J3, MAF1, HTR1A, VHL, IWS1, TLCD4, DDX25, TTYH2, TRNP1, SRPRA, SLC35F1, CXCL2, APH1B, CMC1, VRTN,
MED12L, ANKRD9, PHF23, CITED2, CARMIL2, CTSC, CATIP, MTRF1, SLC31A1, SOCS1, FXYD6, ANAPC1, EZR, RHEB, CERK, UBE2N, PRKAA2, DUS2, MOB3B, GLMN, C15orf61, UHMK1, TMEM184A, GATA5, PRELID1,
HAUS8, SLIT2, FIS1, UBOX5, PIGA, PHLDB2, STT3B, FAM241B, RABAC1, CENPQ, DNLZ, SLC27A1, PAXIP1, TBL3, CCNG2, GPR108, CBR1, PRPF19, FUT1, BSG, LBHD1, KHSRP, CSK, ZNF485, CEP120,
TBC1D30, WDR6, SLC35E2A, TFCP2, ZNF444, AMZ2, ANXA1, FGF20, IMPA2, PIGK, C2orf69, HAUS2, PDHX, PLSCR1, CYGB, PWWP2A, INPP5B, BEST1, ZNF875, AMER1, ZNF101, PICK1, LIN28A, API5, STARD6,
RMP64, SCPEP1, LZTFL1, TIMM9, PRRG2, AVPR1B, LRP11, TMTC3, EGLN3, GZF1, IRX5, GRID1, C20orf96, FAM162A, KLHL42, FAM124A, AGMAT, POLQ, ZFHX2, SACM1L, FOXS1, LRCH1, SWT1, PKN1, TMEM39B,
EXOSC9, COG2, ZNF274, SLC25A53, CASZ1, TK1, CHST7, KIAA1549, CDCA2, DUSP18, FASTKD2, CDKL3, POLR3D, CLPB, HPCA, PAQR3, ASXL1, RRAGC, NOSIP, NOL12, DUSP12, MDGA1, EMC2, CCDC39, CINP,
APCDD1, NUDT4B, FMNL3, ECI1, ASPH, WDR41, ENTREP3, OTUB1, LRP1, FMN1, SDHAF1, NSA2, CFAP276, MAP1A, MCF2L2, NDUFAF6, CD6, DNAAF3, NIPSNAP1, SRI, FAAH2, WNK2, KLHL9, SH2D6, SH3KBP1,
NFKBID, SETD2, DNAJB13, CCS, IPO13, PRICKLE1, MFN2, SLC4A2, JMJD8, ABCC12, TSLIG2, SLC30A5, HSPA8, FRMD4B, GPATCH1, PITPNC1, MORN4, SLC6A6, PEX11A, PIGC, CDC42BPA, TXNDC5, YME1L1, GNL1, CAPRIN2,
NEBL, LRRC58, CHRNA5, CHMP2B, IPMK, IVNS1ABP, TIFA, SLC25A15, CCDC13, ZNF91, SNUPN, DHTKD1, OSGEP, VPS4B, ANKRD35, EMX2, AASDHPPT, CELF6, SEC61A2, TUT4, E2F4, NPHP3, DELE1, SENP2, SCO2,
TSACC, IFITM10, SLC44A1, NANP, MVB12A, CC2D1A, ZNF169, APBB3, ATOH8, FBXL18, PDCD5, TM9SF3, MLLT1, ERCC5, FPGT, TCP11L2, VASP, CBLC, IL11RA, CCDC59, NDE1, NNMT, TOP1, MYCBP2, UQCC6,
METTL2B, BCL2L12, SNAPC2, L1CAM, POLI, PTRHD1, PHF3, TESK2, VTI1B, POLD2, KIAA0319, GDI2, RASSF5, KBTBD6, NOP14, STK25, TPP1, STK10, SH3RF1, SDHAF2, PRDM5, MTHFSD, PAX5, DCAF5, ZBTB20,
ARL4D, HIBCH, TTC7A, GSAP, ATP6V0E1, TNRC6B, GTF2I, CABIN1, PDCD7, TAF1, PRPF31, ZNF782, TCAIM, PHETA1, DAPK3, HOXB2, ATP5PF, RPL7L1, SERAC1, IREB2, ITSN1, GTF3C2, TTC28, DDX51, TIMM44,
ZNF195, CABLES2, TFAM, DNAI3, AP5B1, GLB1, WARS2, CLPSL2, TMA16, OVCA2, CSNK1G3, MMUT, USP6NL, ZNF34, VPS28, SLC9A2, IQCE, AAK1, TMEM170A, MAP4K4, KLLN, FURIN, NRBF2, JPT2, DNAAF10,
CCDC186, TMEM41A, TRADD, YOD1, YIPF6, ASH2L, ATP5MF-PTCD1, HHEX, PCDHAC1, NPHS1, CBX3, MARCHF10, SNRPD3, EBI3, AHNAK2, OMP, ITGA10, SMIM12, ABCD4, SAP18, FBXL6, IER2, ACTR3, ENOPH1, DNAJC7,
KHNYN, ABCG1, TC2N, UTP25, MYD88, STK17A, RNF182, KIF16B, ZNF586, C12orf76, POSTN, RFTN1, PTCD2, PSMD4, RNF123, SAXO4, DUSP5, LEMD2, ATXN10, QTMAN, MANF, MRPL4, ANXA6, ADAM23, INSM1,
ZNF200, KNL1, RPL19, GSK3A, SPRYD7, MBD6, CHLSN, CASP8, ARHGAP11B, CASC3, SURF1, TOPBP1, TIPARP, MRFAP1, GTPBP6, MSL1, LIN7B, VRK1, PLXNA4, EHD1, GPR19, TSPAN5, KIAA0753, DNAAF6, NEK11,
RMC1, STK33, UBE2L3, BCO2, ZBTB41, EPG5, CLDN4, TMEM263, ZSWIM4, AGA, SNX19, CHRNB1, CCNDBP1, SPRED3, RSPH14, CFAP57, USP54, TCEANC2, DKK1, MGRN1, TUNAR, CDCA8, PACS2, GARNL3, KYAT1,
VGLL4, TM6SF1, CYRIB, SHB, ETV5, PAIP2, PHTF1, ZNF704, MRPL52, AHSA2P, RTN4IP1, AARS1, UEVLD, ZNF621, ZFP90, PPM1D, CITED1, ZBTB35, RFC5, COX7A2L, PREB, ZNF843, DHX35, PDCD6IP, KCNN1,
SLC1A4, GNG7, ACACA, ZNF565, BMF, HEATR1, ALAS1, SH3D19, RAB1A, ZNF304, RGS20, RAB11A, ARHGAP9, FNDC3B, P2RX2, NCOA4, PFDN2, DHDH, MCTP1, CTNNA1, PCMT1, KLHL26, ARIH2OS, FSTL3, SLC25A40,
ANGEL2, MAPK8IP3, HAUS6, GLI2, ARFRP1, GAREM1, MRPS27, ADRA1B, CACNB2, ALDH9A1, ZFP36, HACD3, DNAAF5, BPGM, STIL, LMBRD2, PCNP, MCF2L, HACD1, VPS8, CD70, FBXW7, PKN3, XXYLT1, NALCN,
PIM1, ADAR, SYT5, SNRNP25, FAM168B, GOLGA7, SLC25A37, C6orf47, RECQL, MRPL48, ZSWIM9, CACNA2D4, ABCF3, SPIRE2, SELENOW, NETO2, UFD1, OSGIN1, UBP1, JRKL, PKNOX2, GNA13, BRWD1, DEK, NCAPG2,
WWC2, ARFGAP2, MEF2B, CNIH4, ICAM1, MSANTD4, KDM4A, NPIPB2, FANCI, KCTD9, SLC30A8, KATNAL2, DOLK, DDRGK1, EPB41L3, ZBED4, MTPN, ZNF232, MRPL9, HOXC4, TTI1, GPR137B, ARSJ, ACAP3, TPI1,
USP37, UST, FERMT3, APLF, TINAGL1, ZNF184, PCYT1A, MSL3, ANKZF1, TTLL12, ID2, TIAL1, VDAC2, RGL2, SEPHS2, MAP3K9, TNFRSF1A, KIAA1191, DHX58, CEP19, AASS, NANS, PRSS41, TOR4A, CES2,
PIGW, TUBB, BIK, SDHAF3, MPDZ, GPR39, UBXN2A, FNTB, ARHGEF18, SERBP1, NEU1, DNAJC19, ACSS2, RITA1, ALPL, LTO1, CFAP298-TCP10L, SHLD2, GAB1, MTIF2, FEN1, SLC60A2, PEX5L, SCML2, FRG1,
CCDC66, LARP4B, CSDE1, CUZD1, PNN, TMEM184B, AMIGO1, TSPYL2, MPP1, NRDC, WRAP53, TMCC1, PAXX, PPT1, CLDN12, BRWD3, TBX1, TBCEL, ITGB5, BPIFB4, TMCO4, MYO15B, CRADD, SPATC1L, PPOX,
NDUFV3, EXD3, PKD1, RGL1, EDC4, PGM2, ZNF580, EEF1E1, EXOC4, USP35, ANKRD37, PGCKA1, CCAR2, TRAIP, ABCE1, TIMM13, SMIM10L2B, KCTD2, ITPR2, MED20, RIC8A, PTGES2, CDKN2D, NAF1, MXI1,
EN2, TMEM102, DENND4C, HADHA, IFT74, SMPD4, TPM1, C2orf15, PTER, NDUFB2, RNF103, ZNF512, CLEC12B, GINS1, PABPC4L, CLIC4, RASGEF1A, LRP5L, S100A10, HTR1D, PPIE, NME6, FOXC2, USP12, NKD2,
GCNT1, GPATCH2, INSIG2, PLEC, NAT9, DUSP3, MFAP4, FAM174A, BNIP2, PRR15, ZCCHC17, TRAJ6, ZMYM1, MKKS, TBC1D7, STC2, KDM5C, CCDC159, BCKDHB, TMIE, CTDSP2, PIGN, COL7A1, ZNF652, ID1,
RPL36AL, SMARCD1, ARID3B, SENP8, MCFD2, ZMPSTE24, SRM, MB, MLNR, SYT13, WDR5B, BNC2, TUBD1, BEX3, HOXD8, SCML1, PDCD11, SSNA1, ANP32B, TEX264, OTULINL, KCNAB2, ATP6AP1L, PRKCE, RPP25L,
PLK2, MTFR1L, SOWAHA, MAOB, SPAG8, RIOX2, UBB, CALR3, PDZD4, CLK1, TRIM62, NEK7, UQCC1, CCDC121, RABL2B, AHCTF1, CFAP65, RILPL1, PLS3, NLRP14, CERS5, NCKIPSD, ZNF7, NAA35, AUNIP,
ZFP82, AMN1, MRPL49, SH3BGRL, LPAR2, TINF2, PLAAT3, TSPYL4, PTK2B, PMF1, ACTB, PARP16, NUDT7, ARHGAP40, CRTC1, SMKR1, FBXO5, DCBLD2, EIF3J, OR1F1, PCGF2, PRSS56, SKA1, DDX39B, SPAG1,
TMLHE, ROM1, PIH1D1, RTN4, BBLN, NPC2, PRPF39, ZNF414, PRPF38A, ASXL3, OSER1, HSPB8, WHAMM, IER3IP1, SURF2, RAB24, NOA1, RPL15, SNX21, YES1, AP5S1, TLCD5, LMBR1, CCM2, STIMATE,
DIS3, TPRKB, SAE1, DIO1, USP2, RHPN1, HEY1, EXOSC8, GPBP1, KHK, FNIP1, PNPT1, PPIG, ZNF786, CLTCL1, RWDD1, PRRT4, DAAM1, RAB34, DNAJB14, ZNF107, STX12, SNN, ZNF300, SASS6,
TRIM35, SHC3, TMEM109, CCDC181, DHX8, VPS13B, GID8, MYL6, RIPOR2, KIF3A, KCNJ5, KRTDAP, TRPM7, ZNF395, MAP6D1, MTCL2, ASAH2B, CUEDC2, FAM50B, MBD1, QSOX2, BAK1, TMEM126B, CGAS, SUPV3L1,
ABCB7, DNM3, OBSCN-AS1, MAFK, PIP5K1A, SNAP25, PGF, AGPAT1, PRSS23, TOB1, HMGB1, RTN3, HDAC11, SEMA5B, TEX9, OXA1L, TRGV1, RBIS, CLMN, POMP, CCL26, HERC4, POR, MNT, DOC2A,
CCN3, GRAMD2A, DYNC2LI1, NIP7, FRS2, PNKP, LRRC8D, ATF4, ZXDB, OFD1, EHD3, MRPS5, INSL4, GRK5, MAPT, ERV3-1, CD320, H4C1, ZNF680, C3orf36, TBC1D25, SLC8A1, NKTR, MED8, UBLCP1,
ILRUN, AURKA, CABLES1, PALB2, KDM5A, DDX27, BORCS7, C1orf52, CCDC9B, TMEM201, STIM2, MYBBP1A, ITGB1, HOXA1, FASTKD1, TMED2, RAB11FIP4, FAU, SKIC3, POMK, ZSCAN12, DZIP1, DAZAP1, TRIP10, POM121C,
TMEM82, CACNG2, SLC39A6, MAZ, CKAP2, NET1, CSTA, KIFC1, IGFBP7, C3orf80, EIF4A2, ALYREF, DYNLL2, PCDH8, MRPL50, HNMT, H2BC5, PSMA4, NADSYN1, CUL4A, DDX3X, NOG, TSEN34, BARX1, TMBIM6,
CYP1A1, ERC1, MYH9, BCL9L, DYRK3, TRAM1L1, PAQR8, INTS5, CDK5RAP2, DNMBP, CFAP44, C8orf82, ZNF559, DSTN, PLEKHF1, PHKA1, VPS72, RAB8B, HECTD4, SUPT4H1, PES1, TTC5, PNPLA4, TMEM237, AP4S1,
PRELID2, PRNP, FAM156A, DOCK5, FNDC5, ALAD, TCIM, MPZL3, ZNF354B, HSPA1B, TUBB8, ATP5ME, ATP5MK, FAM8A1, SACK1E, NDUFA11, MICALL2, ACY1, CYP2S1, MCM3AP, CDC25A, ATP13A2, ELF2, EVL, NUMA1,
PCNT, ADPRM, SALL4, PACRGL, KIF13B, DCTN2, GRK6, WAPL, OAZ3, SLC4A11, UCKL1, DLGAP4, ZXDC, SPACA6, NR2C2AP, PLA2G4C, DRC4, DDX6, HMG20A, HAO2, TLCD3B, SLC35B3, VPS53, SLC26A5, FBLN2,
SS18L2, LAMTOR1, IGLV1-47, RARB, RACGAP1, APBA1, UACA, KIF18A, SCMH1, CHMP4B, PHF7, UBE2J1, POFUT3, SFTA2, TMEM9, PLCB4, CLTA, PRKAR1B, GALC, CTPS2, PVR, PDZD9, CNBD2, MPC1, GFM2,
RWDD2A, PDZD2, C10orf67, ABCC5, MRPL24, TADA1, MAGI1, TAF4B, HIGD2A, SGMS2, NID2, ADCK2, XPR1, ENOX2, RCC1L, PRKDC, ESAM, KLHL11, RNF125, C2CD3, TREX2, LIN54, PXDC1, MCM8, TNFSF10,
TMX4, ZRANB3, NKAPD1, NADK2, PLK4, GINS2, HNRNPA3, BIVM-ERCC5, MYEF2, CRYL1, CDC26, PCGF1, UBE2K, MON1B, SHKBP1, CPNE8, ILF3, PCDH19, CFAP61, MRPS17, SLC2A4RG, THSD4, PPL, TRBV14, DVL2,
UBE3A, CD164, LRRC46, TUFT1, CCN1, LUZP2, ZNF630, ZNF589, SHISA2, PAM, CIAO3, AK7, BBS4, TPBG, STAM2, CST9, HGFAC, FLCN, RBM10, CORO2A, CENPS, TRAV8-2, RHOBTB1, TOB2, PPP2R2D,
DLG5, FSD1, MAP7D3, DDX5, SEC61G, PHF13, OVOL2, MRPL32, EFHD1, CSPG5, TRMO, BAP1, SPESP1, PLEKHA8, ZHX3, TMSB4X, TMEM242, MSI1, HHAT, CHMP1B, MID1IP1, TXNDC15, C3orf22, FMO4, RAI14,
IFIT3, MEGF9, TMEM254, NUDT1, MRPL27, KIFBP, ANKRD18B, MAP9, LUC7L2, FRMD6, PIGBOS1, ZDHHC8, RCAN1, JAKMIP2, WDR90, RHOBTB2, PPP6C, SPATA33, FBXO32, PROCA1, BBS5, RPS23, EAPP, SLC25A44, POLK,
ARHGAP18, ZPR1, LRRK1, SLBP, RFX3, MYH10, EREG, CORO1C, MITF, PROK2, EIF2B5, PNISR, LRP2BP, SCAND3, CNOT1, ATP6V1F, SHISA4, CDKN2AIP, TUT7, KLHL21, CXCR6, PDIA4, DCTN4, SAFB, ZNF268,
DISP3, ZFYVE21, BORCS6, TSR2, LYRM4, NUDT19, CHST3, MPV17, TAGLN3, WDR93, ENY2, PIP5KL1, FOXL2, DYM, EVI5, LAPTM4A, ZCCHC10, SLC22A1, PPARD, DNMT3B, KBTBD3, RIMOC1, PRCC, NFIL3, ERC2,
DENND4A, KLHL23, PIH1D2, RGS9, ADHFE1, DCPS, CEP57L1, SNURF, CCDC18, SEC61A1, C11orf71, DNAJA3, TRAPPC5, COQ7, GEMIN5, ZNF594, MST1R, SLC25A17, DAZAP2, RSPH1, TRAPPC4, ALKBH2, RAPGEF2, DDAH1, DVL3,
CCNJ, OLR1, XPO6, RDM1, SLC1A3, HILPDA, PSMD1, COBL, ASL, DET1, DLX2, PIGZ, WDR45B, FAM53B, ARSG, TENM2, RAB2B, CNP, ADGRG6, TMEM200A, FIZ1, BUB3, TMEM167A, NAA50, BAD,
SKP2, PLCG2, TLE3, GIPC1, PCYOX1, ZNF555, AMDHD1, FKBP9, CSTF2T, RFX7, CENPB, HOXD9, RBKS, CITED4, TAF6L, TRIT1, LURAP1L, MALT1, DSG2, COX19, CACNA2D1, NDUFC2-KCTD14, H2BC13, ABT1, TTK,
SPATS2, DCLRE1B, FIGNL1, PHC2, DIS3L2, SLC35A4, NECAP2, PIK3AP1, CNIH2, PLTP, POLR1C, RACK1, RAD51B, BBX, CCNT1, DIAPH1, MNX1, MUC1, CFAP410, PSMA5, DCDC2, PPME1, C22orf23, MTCH2, LRRC28,
GPS2, HMOX1, H2AC20, RRN3, ATOSB, PFN4, CWF19L1, ZSCAN20, LOXHD1, SLC9A5, POLB, CES3, DPP8, MBOAT1, ZNF816, NT5C3B, NYAP1, TPST1, MASTL, GDF10, NVL, PIWIL2, ITGA4, CHST13, VAPA,
SFXN3, UPP2, RANGAP1, IMPA1, PHLDA3, DOT1L, XPOT, SCNN1G, NDUFS8, AIRIM, RAP1GDS1, CCDC117, SAMD9, FBXO15, STAT1, ISYNA1, PPP6R3, TGDS, JAM3, SLC39A14, TPRA1, PAN2, KIF14, TNK1, HELB,
WBP4, PYCR3, PREP, LIAT1, BCAR1, HROB, FNDC3A, SHARPIN, HDAC6, SLC26A11, PELI2, PLRG1, NUBP1, FBXO43, HELZ, CCNB1IP1, DGCR8, HAVCR2, DESI1, NASP, SEMA6A, ZNF829, GABBR1, TOMM34, ST8SIA1,
RNF145, CNTN1, STX6, TMEM68, MOCS1, ZNF425, CPSF1, PEMT, ZNF608, TGM2, KPNA7, RIMKLB, RAB28, KLF16, CCT3, PSMD7, ATP1B1, TATDN3, LYSET, ACTR6, ELOVL5, KRI1, TRIM59, SNX9, GSTM3,
RBAK-RBAKDN, NDUFA6, ZNF692, TMEM161A, ZNF678, RGS2, CCDC77, HLTF, TCEA2, CFAP184, QSOX1, TNFAIP3, NPFFR2, RFC4, TIMM21, SFMBT1, NPRL3, SLC7A1, RORA, MED25, NSUN3, AKAP11, LIAS, SLC30A4, PACC1,
RIMS3, GLB1L, SCLY, MYT1, KXD1, ZSWIM3, MAGOHB, ITGB3BP, MSTO1, TNFRSF11A, ENSA, TROAP, TMEM14C, CXXC5, MTX3, ARL6, RASSF10, BLVRB, SPIN2B, ABHD17A, SNAPC4, TGIF2, DEDD2, LAMC1, GPN1,
USP36, ALMS1, SMARCD2, SSTR5, PRMT1, HNRNPH3, SPIN1, STARD3NL, CEP15, SUN2, FOXJ2, ACOT8, PLA2G6, KRABD5, POLR3F, SYT17, DNAJC22, HAS3, SCARB1, LOC112694756, ZMYND19, TBC1D2B, ODR4, PARP6, PDE8A,
HIRA, EPCAM, NCBP2, VCF2, WDR12, GET4, TMEM52, UBXN4, RNF187, SPPL2B, XPC, TPRN, FAM53A, DDX60, SLC26A2, SP3, TBKBP1, UBE2E3, PSMD2, RNFT2, LRRC4, CASP6, LRRN4, L2HGDH, ZSWIM6,
CBX1, MISP3, OST4, DNAJC17, POLR3C, RDH11, MPV17L2, PPP2R5D, YIPF2, KATNA1, PARD6B, EDAR, GTF2F1, SCOC, ARFIP1, ZNF605, TADA3, RFT1, KPNA2, EXOC3L1, ZNF235, PARP3, ZNF639, TSPAN31, KCNQ2,
XK, ACAT2, LIMCH1, EXOSC5, FUZ, IKBKB, NEDD4L, ALDOA, CYBC1, TMEM205, ZNF709, AGO3, ABHD2, YJU2B, C22orf15, TRAV26-2, PEX11G, CDK2AP2, ACVR2A, ACTMAP, SLC25A10, ANGPTL6, PEX11B, MAGIX, SCLT1,
CARF, C15orf62, POM121, EPM2AIP1, RBBP6, USP19, USP15, SMIM10L1, MRPL22, ZFYVE9, PIN1, SACK1F, PSMA7, RDH14, RIN3, PHKG2, CRY1, GPR146, ZBTB3, RNPEP, PINLYP, NPY1R, CNTNAP2, CPQ, KMT2B,
MUL1, LRRC59, NMB, KCNK1, MTMR10, TAF5L, RHEX, BZW1, ENKD1, WWC1, TRIM56, PPP1R3F, POLR2C, ZNF354A, NRCAM, ERBIN, UBXN1, MBD3, NPB, DUSP2, GNAL, C8orf88, ALDH3B1, IGLV11-55, CRIPAK,
ABHD14A-ACY1, FCHSD2, GDAP1, GPR35, TRIOBP, NCOA3, PLEKHA7, NCOA2, GNPDA2, TDRP, HSD11B2, PLEKHG1, PDCL, ZIC2, TMEM253, RIN1, KDELR1, SIRT2, RPS6KA4, FKBP15, GIMAP8, DRG1, SLC48A1, SCN3B, CCDC43,
SLC30A7, COXFA4, PIR, HSPA4L, MT-ND4L, PEX6, FOXD3, TBCC, ZNF77, CSNK2A2, SSH3, HSF2BP, FBXO6, ARL1, ZNF561, SDSL, MAT2A, DMKN, ZDHHC21, LDHC, IGHMBP2, INPP4A, CORO2B, ST3GAL6, HNRNPA0,
HJV, NRAS, ZNF791, APPL1, CPS1, PPP1R3C, HLX, HLCS, TMEM145, CKAP4, YAF2, FBXL16, CYSTM1, PPP4R1, NBL1, AMACR, COMMD7, ERG28, ZNF572, ZNF234, METAP2, TRIM27, HSPA1A, WSB1, HAUS7,
ASPHD1, SYMPK, HCFC1, CERS4, BTBD19, ARSA, MTM1, SAC3D1, ORC2, TBC1D12, SLC39A8, BBOF1, TRABD, PTPMT1, CORO1B, MED31, MIB2, NABP1, TESC, OBSL1, PPP1R3G, ROR2, PEX7, FBXL20, SLC1A2,
CXXC4, NUP62, EI24, DCP1A, CBLL1, HINT3, TMEM184C, FAM151B, DNAH2, HOXA4, DUS4L, PSG4, FDXR, TAF9B, MYL12A, XPNPEP3, FOXO6, FITM2, CYB5R1, MTR, NAIF1, CAMK1D, C1orf174, ZSCAN31, ACAT1,
MOB1B, FLRT2, NPFF, QSER1, MIPEP, CP, CHPF2, MUS81, MFAP3L, ZNF582, AAMP, ZNF879, GAS2L1, C19orf48P, LRATD1, CDT1, SEC23A, XBP1, NEK2, GDPD5, KLHL25, ERP29, PSPC1, ANKRD10, SLC61A1,
ACSL3, ZDHHC9, RMI1, MRPL13, DHX40, FAM86C1P, PCNA, LMCD1, FTH1, DNMT1, HS6ST3, IFT70B, HOMEZ, UBR2, GPS1, GLRX5, DPF2, UBE2L5, PIERCE2, CYFIP2, HERC3, ZNF584, URI1, ATP8B2, SPDL1,
ZNF518A, CISD2, CHST9, WASHC3, ZNF527, KYNU, PPP4C, MMS19, PPP1CA, WDR76, GADL1, GABPB1, HNRNPUL1, CHST11, RUVBL1, XKR6, ZNF773, CMTM3, ALDH1A2, RYK, COL6A1, VCPKMT, CAPN2, PPP1R12C, SPTBN4,
LETM2, EFEMP2, C1orf74, PECR, DSN1, DRC10, SEC63, BTBD10, CELSR1, RPL10, DUSP23, SNAI3, CNGA4, NSFL1C, RASIP1, IPO7, INTS13, PPP1R10, CSNK1G2, PCDH1, SARAF, WNT11, VPS26C, VAX2, ECHS1,
DPPA2, JAK1, STN1, C19orf47, BTBD8, DPAGT1, DPF1, BRME1, EPHA3, NDUFAF3, KIF4A, ASB7, RABGAP1L, DHFR, EFNB2, RANBP10, RPP38, ERVK3-1, IRAK1BP1, DIABLO, ANKS3, PITRM1, SRF, LIX1L, CTXN1,
SEC22A, CFLAR, UBE2V2, MACIR, CLUH, PGM3, KCNG3, EEF1AKMT4, MCOLN3, SLC33A2, CSTF3, UPP1, GMEB2, ADD3, MRPS2, MYO3A, SCAMP2, HMGB2, MIER2, SHBG, INHBE, TOM1L2, GRB7, RNPEPL1, GPER1,
SP2, ZNF12, TNFSF13, TULP4, LYRM7, CBX5, NFYB, H2AC21, DNTTIP1, TMEM234, EPS15L1, SPACA9, KMT5A, MKI67, PRICKLE4, HDAC7, STX4, ATXN7L3, ZNF841, CTNNAL1, PTBP1, PPIL4, ZDBF2, ARPP19, PPP2R5B,
SBNO2, VWDE, UGP2, TMEM179, EIPR1, ANKS6, AKAP9, PCNX1, KCTD3, RGP1, DDX19B, MMP19, CKAP2L, NUTF2, SAP130, GPX4, RINT1, SHANK3, SDC1, MYORG, TMEM14B, CCL25, ARHGEF1, CAD, PARS2,
RPL3L, VARS1, USP27X, MCUB, BTBD9, SRPRB, STMP1, USP47, CDC7, SANBR, EDEM3, ICA1L, PIDD1, HSD17B10, NRBP2, ZGPAT, MPI, RIBC2, RPS9, WASHC2A, CSNK2B, ANG, CFAP45, CLK2, DEF6,
MAIP1, SACK1D, PRTG, KANK4, LAMA5, PRR36, SLC8B1, MOK, NDUFA3, WRNIP1, KLF4, SEPTIN7, TSTD2, UBE2G1, AMDHD2, HINFP, B9D2, EID2, WDR74, FHOD3, SLC25A26, EML3, TENT4B, FOXK2, MCM2,
CFAP144, INTS7, ZMYM6, CMPK1, HPCAL1, MDM4, RAB5C, EYA1, EIF3I, C1orf35, TRAK1, TP53I13, RMND5A, CLCN5, FAM50A, ZSCAN29, ADA, TMT1B, PIMREG, RABL6, TIMM22, TMEFF1, SRSF9, TRMT44, BRF2,
TUBB2A, TIA1, GID4, COPS3, LMF2, ANLN, ADIPOR2, FAM234B, FBXO10, TMEM70, TNFAIP8, KANSL3, HOMER2, AHI1, PTK7, KDM3A, CAMP, MOAP1, ADRA2A, SPACA5, IL15, MFAP3, AKTIP, GRIN2A, BSN,
PLEKHA6, PDE6D, SWAP70, IGFBP4, DPH1, CDV3, SSR4, MRPS9, NABP2, RAB3A, DEXI, SIX4, PIBF1, CERT1, AP2S1, ZNF497, CLDN9, C12orf60, MRPS35, FBXL12, SHD, GPX8, TAX1BP3, R3HDM1, SNW1,
ERLIN1, SLC66A3, GTPBP10, CROT, PPP2R2C, EPB41, CBX2, ERRFI1, POLR1G, POFUT1, TMOD3, RER1, SLC45A4, NOCT, SPOP, RCCD1, ZNF213, M6PR, KIF20B, ACTL6A, IGFL4, MMAB, CKB, FAAH, NRARP,
KCNT1, AANAT, RIMS1, PLCG1, SMIM10L2A, SLC51B, NAPG, SOX6, ANXA3, MASP2, NPAS3, CPSF6, CD63, HS3ST2, SH3GL1, TLX3, MFSD11, PLOD1, FTCD, TARDBP, PRSS36, EPHA5, HGSNAT, DCTN6, MAP2K4,
PUSL1, MT-ATP6, NUFIP1, PGBD2, ADGRL1, CASP9, STOML2, FGD6, HAUS3, DSP, MRPL58, C5, RAP1B, ACADSB, ANKRD16, SLC36A4, FAM3A, ATPSCKMT, MANEAL, PKM, ZNF180, ATP5MC3, VPS26B, IQCH, C17orf75,
WDR26, EEF1AKMT4-ECE2, PIK3C2B, OGDHL, DMAC2L, ZNF552, ERF, TAB1, EIF4A1, KY, ARL4C, AAR2, AK6, ETNK2, CLINT1, PRICKLE3, BAG2, SLC30A9, WASF1, MTRR, MCL1, ZP1, DUSP8, LHFPL6, HS3ST5,
VWA5A, PCSK1, IQCC, UBE2D4, NCKAP5L, HM13, DDHD1, IPO5, PLOD3, TGIF1, SRSF3, TRPC3, TALDO1, PAXBP1, RPP25, PSMA3, CABYR, TLDC2, KATNIP, VSTM4, HOOK3, RMI2, CHKB, IFI30, CEP76,
MTMR4, MORN1, ANGPTL4, LYPD1, EDEM1, SHMT1, RAB20, LDHA, CCDC171, FBXL2, LPIN2, GOLT1B, HIGD2B, PCID2, CKLF, ADAMTSL4, RSRC1, SLC3A2, NFATC4, SMAD3, MRFAP1L1, ARPC5L, GTF2H5, LIPT1, PGS1,
CWC15, FAM24B, ELP4, UBA52, LMF1, PCCA, PIP5K1B, DDB1, ATP6V1G2, CAVIN3, TUBB4A, CELF2, C8orf44, KCTD10, C3orf38, ZNF597, TRIM28, CCT6A, PLSCR3, TMEM97, NEDD8-MDP1, STK40, POLR2E, ZHX2, CRMP1
